Organism: Homo sapiens
Source: ChEA3 tissue library, ovary
Content: genes co-expressed with the factor in samples of this tissue

Co-expressed genes (300):
UBE2W, DPY19L4, TMEM67, C5orf24, CPNE3, EIF3E, TTC13, INTS8, ZNF572, RPS7, STAG2, ANKRD46, LYPLA1, ATL2, NBN, CTDSPL2, OXR1, SLC30A6, RP11-775E10.1, SNX16, ARL6, RPS3A, THNSL1, MTND5P17, RAD54B,
FASTKD1, ZFAND1, ZNF644, SPAST, KHDC4, ZBTB10, PLEKHF2, CCZ1, ARFGEF1, LIN9, CUL3, MSH6, LRPPRC, ZMYM2, MAP4K3, CHMP4C, XPO1, ARMC1, PAPOLG, PHF20L1, MCMDC2, MFN1, RPL9P8, REG1CP, PPA1,
RUFY2, MSH2, ZNF33B, PTCD3, YTHDF3, RBIS, MTERF3, NARS2, ZNF322, TRUB1, SERP1, SAMD13, ZBTB33, RPS10, FAM8A1, RCN2, DCUN1D1, RMP64, FOXN2, BMPR1A, RPL10A, TOMM70, NIPSNAP2, VCPIP1, KATNBL1,
ZNF623, AC010967.1, PTK2, MRPL3, MRPL15, RMDN1, TIAL1, MTCYBP20, AZIN1, OTUD6B, RNF170, NEFMP1, HNRNPLL, ZNF627, OSBPL10, SCYL2, ZNF845, FNTA, MSH3, MTND5P18, MTCYBP15, MAGT1, SLC35A5, MTBP, RPL39,
NAB1, CEBPZ, SMARCAD1, NDUFS1, EIF3M, RB1CC1, RSL24D1, PABPC1P12, USP28, POC1B, RPL17, CFAP36, MYEF2, DSCC1, RYK, PRR13P7, ZBTB6, UBE2E1, DHX32, H2AC7, SLC25A24, PCNP, MPTX1, NUDCD1, CAPN7,
HSPA4, HLTF, ABRAXAS1, CBX3, AC007326.1, COP1, RP3-522P13.2, CARF, SCAI, WNT8B, KIF15, COPS5, FBXL17, CMTM6, LIN54, CAMLG, PAIP1, NDUFAF6, SLMAP, TFAM, MRS2, ZMYM1, RPS6, CLASP2, BSX,
ZBTB44, CD2AP, RBM12B, RPS18, MTND6P25, MTND6P14, ARMC10, ATP6V1C1, TRMT1L, RP11-536C10.13, REXO1L8P, EDEM3, NRSN1, IRF5P1, ADAM6, RAD21, AKNAD1, ZNF639, PIK3CA, MTND4P8, STAU2, RPS15A, PMS1, OR10C1, THADA,
FASTKD2, MTND2P20, PNPT1, GLRX5, SIX4, CCDC66, ALG10B, TOR1AIP1, GSX1, IFIT5, DHX57, NPAT, OR12D3, ZNF146, MTND1P6, PURB, TGS1, SINHCAF, RP11-572P18.2, PCMTD1, FRG2IP, BMI1, ESRP1, PPEF2, MTND6P20,
CCDC117, PARPBP, RPL5P21, TMEM106B, WDR75, G2E3, CEBPZOS, MED15P7, PDS5A, OSGEPL1, KANSL1L, RNF139, ADSS2, SRFBP1, SDHAF4, AQR, SAGE4P, NUP205, CUL5, ZMYM4, TLR10, AFG1L, NDUFB5, RP11-536C10.20, DNA2,
ZNF770, RPAIN, RC3H2, TRAPPC8, OR4C45, RAB2A, PHB1P17, U2SURP, PRKCI, CIBAR1, SENP7, RPS8, MTCO1P49, ZBTB41, MIS18BP1, LARS1, CCT4, LYPD6B, NECTIN3, RPL30, ZNF965P, MTATP6P25, MTND2P33, DCLRE1A, POLE2,
OR51P1P, ZNF823, WASHC5, RPL24, MTCO3P39, MAP9, TIA1, ZDHHC20, MTND2P7, IDE, ZNF148, RPS20, TPD52, ARL5A, ZC3H14, NDUFB1, SACK1A, MTND2P15, GTF3C3, EMC2, SKP2, MTND2P18, NUP153, MTND2P13, TENT2,
NOS2P1, RPRD1A, FCHO2, RNASEH2B, SERTAD4BP, TRMT5, TMED7, ZNF92, GLO1, MTND2P4, SPG21, SLC25A40, MTATP6P18, ARHGAP12, PYHIN5P, MRPL42, MTND1P20, RP11-465N4.2, ZMYM6, ZRANB2, RP11-226E21.4, DDX50, PPP4R2, TRAV12-2, CEP70

Transcription factor: E2F5 (E2F transcription factor 5)
